RPS15
Homo sapiens, Enrichr library huMAP

Set type: proteins that physically interact with the named protein or belong to its complex
Resource: http://proteincomplexes.org/

Genes (34):
NOLC1, EBNA1BP2, RPL10, RPL39, RPL3, TSR1, RPL30, FAU, RPS25, G3BP1, SLC25A4, RPL26L1, IGF2BP3, RPL11, HNRNPU, RPS9, RPS8, PES1, RPS27, RPS17, RPL13, DDX47, RPS15A, RPL37, RPS27A,
RPL14, RPS5, RPL21, RPS3A, RPS3, RPL36AL, RPF2, RPS21, RPL27A
